# regulation of semaphorin-plexin signaling pathway

Organism: Mus musculus
Source: Gene Ontology annotations
Aspect: biological process
Evidence codes: IGI genetic interaction; IMP mutant phenotype

Any process that modulates the frequency, rate or extent of semaphorin-plexin signaling pathway.

Genes annotated directly (6):
- Mir27a (microRNA 27a): acts upstream of or within, IMP PMID:21536891
- Mir23b (microRNA 23b): acts upstream of or within, IMP PMID:21536891
- Gdnf (glial cell line derived neurotrophic factor): involved in, IGI with Ncam1 (occurs in floor plate spinal cord region) PMID:22998873
- Mir27b (microRNA 27b): acts upstream of or within, IMP PMID:21536891
- Mir23a (microRNA 23a): acts upstream of or within, IMP PMID:21536891
- Ncam1 (neural cell adhesion molecule 1): involved in, IGI with Gdnf (occurs in floor plate spinal cord region) PMID:22998873

Further genes annotated to more specific terms (1):
Hand2

Identifier: GO:2001260
Synonyms: regulation of semaphorin-plexin signalling pathway
Parent terms: is a regulation of signal transduction
Regulates: regulates semaphorin-plexin signaling pathway
Child terms with annotated genes: positive regulation of semaphorin-plexin signaling pathway (1)
